# nuclear pre-replicative complex

Organism: Xenopus tropicalis
Source: Gene Ontology annotations
Aspect: cellular component
Evidence codes: IBA biological aspect of ancestor

A protein-DNA complex assembled at eukaryotic DNA replication origins during late mitosis and G1, allowing the origin to become competent, or 'licensed', for replication. The complex normally includes the origin recognition complex (ORC), Cdc6, Cdt1 and the MiniChromosome Maintenance (Mcm2-7) proteins.

Genes annotated directly (2):
- orc3 (origin recognition complex subunit 3): part of, IBA
- wdr18 (WD repeat domain 18): part of, IBA

Identifier: GO:0005656
Synonyms: eukaryotic pre-replicative complex
Parent terms: is a pre-replicative complex; is a nuclear protein-containing complex; part of nucleoplasm
